# transition metal ion transmembrane transporter activity (GO:0046915)

Organism: Caenorhabditis elegans
Source: WormEnrichr library GO Molecular Function 2018
Set type: genes annotated to a Gene Ontology molecular function

Genes (22):
zipt-2.3, zipt-15, zipt-2.4, smf-3, zipt-16, zipt-17, hmt-1, zipt-3, zipt-7.1, zipt-7.2, zipt-2.2, cdf-1, zipt-1, smf-1, zipt-11, cdf-2, slc-25A37, smf-2, ttm-1, zipt-2.1, zipt-13, cua-1
